Gene list: Donnai-Barrow syndrome ORPHA:2143
Species: Homo sapiens
Database: Enrichr library Orphanet Augmented 2021
Set type: genes associated with a disease
Resource: http://www.orphadata.org/

Genes (101):
RND2, AQP4, LRRC9, GRIK3, CELF5, LRP2, EFR3B, LRRC4C, ACVR2B, SEMA5B, FBN3, ZNF536, RGS8, FZD3, ROBO2, PTPN5, CCDC177, ADCYAP1R1, NOL4, SALL3, MDGA2, ELAVL3, ERC2, FUT9, NKAIN4,
ZIC3, TTYH1, ATRNL1, MSI1, FABP7, CECR2, NOVA1, STMN4, FREM2, TTBK1, ZDHHC22, PCDH17, CELF4, LIX1, PTPRZ1, PREX2, ASTN1, PHYHIPL, NELL1, AMER2, ASXL3, ADGRV1, NRXN3, FAT3, SOX2,
ADGRA1, MAGI2, ERBB4, CRB2, SYN3, PCDH8, NPAS3, GRM3, CTNNA2, EPHA7, GDAP1L1, TRPM3, SRRM4, PLPPR1, DPYSL5, NTRK3, ATP1B2, NRG3, CTNND2, ILDR2, IGDCC3, PTPRD, TRIM71, SLITRK3, MAPK4,
PCDH15, CSRNP3, GRIA4, SYNPR, RFX4, SEPTIN3, CNTNAP2, WNK3, CNTN2, PHF21B, SLC35F1, PAK5, CACNA1B, GRID2, SYT9, SORCS1, NCAN, ADGRL3, LINGO1, CHRNA4, GPM6B, SNAP91, MEGF10, TMEM200C, KIF1A,
CLVS2
